Organism: Rattus norvegicus
Source: Rat Genome Database disease ontology annotations
Evidence codes: ISO sequence orthology

Genes annotated directly (1):
- Sec31a (SEC31 homolog A, COPII component): ISO from OMIM; ISO from ClinVar PMID:25741868

Disease: Halperin-Birk syndrome
A syndrome characterized by structural brain defects, spastic quadriplegia with multiple contractures, profound developmental delay, seizures, dysmorphism, cataract, and optic nerve atrophy that has material basis in homozygous mutation in the SEC31A gene on chromosome 4q21.22.
Identifier: DOID:0070539
Synonyms: HLBKS; NEDSOSB; neurodevelopmental disorder with spastic quadriplegia, optic atrophy, seizures, and structural brain anomalies; SEC31A-RELATED CONDITION
Parent terms: is a autosomal recessive disease; is a spastic quadriplegic cerebral palsy; is a epilepsy; is a syndrome; is a optic atrophy; is a Neurodevelopmental Disorders
